Organism: Gallus gallus
Source: Gene Ontology annotations
Aspect: molecular function
Evidence codes: IEA electronic annotation

Genes annotated directly: enables, IEA (5):
A0A8V0Y409 DRD1 DRD2 DRD3 DRD4

GO term: dopamine neurotransmitter receptor activity
Combining with the neurotransmitter dopamine to initiate a change in cell activity.
Identifier: GO:0004952
Parent terms: is a postsynaptic neurotransmitter receptor activity
Child terms with annotated genes: dopamine neurotransmitter receptor activity, coupled via Gs (1); dopamine neurotransmitter receptor activity, coupled via Gi/Go (3)
